Set: donors
Species: Homo sapiens
Database: Harmonizome dataset GeneRIF Biological Term Annotations
Set type: biological term
Association: gene-biological term associations from literature-supported statements describing functions of genes
Measurement: association by literature curation

Genes (240):
STAT3, AFP, CCR3, IFNG, TRA, NFKB1, VCAM1, GLRX2, KLRK1, KREMEN1, KIR3DS1, ACP3, KIR2DL1, SLPI, TAP1, ANGPT2, PPARA, BIRC5, NOS2, CDH5, MICA, NANOG, B3GNT5, NFE2L2, NDRG1,
IL6, TAX1BP1, FCGR2A, PDCD1, SELE, THBD, HSP90B1, TLR2, CD3D, TIMP1, CYP1A2, SPA17, APOE, F2R, CAPN10, FSHR, CD1D, TGFB1, PTPN1, CYP2C19, CYP3A5, HLA-C, CBR3, F8, IL10,
HMOX1, CHRM4, TNFSF13B, IL1B, LRP5, HLA-B, CD177, TNFSF13, HLA-A, LHCGR, IL4, TSHR, EDNRA, MASTL, GABRA1, RHCE, AOX1, SELL, CCR9, CYP2B6, CD3E, UGT2B17, LYZ, DEFB1, ODF4,
CD14, TPSAB1, SPARC, TRD, SCNN1A, ADIPOQ, APOL1, EPO, TNFRSF11B, KREMEN2, VIM, KLK4, MEF2C, VEGFA, PHOSPHO1, ANGPT1, GPT, EIF2S1, CD24, PRDX1, IL17F, CD1B, IL2RA, FMR1, F5,
MBP, NNMT, DKK1, NLRP3, PARK7, TPBG, TNF, NCR1, CSF3, IFNL3, KIR2DS1, SERPINE1, MTRR, IL17A, SCNN1D, IL23R, PHOSPHO2, CD274, GSTM1, TLR4, RETN, LTF, BMP5, CXCL12, SLC16A1,
SELP, F2, CD1C, CTAG2, MMP9, FLT1, KEL, TNFSF10, AMPD1, MTHFR, MAPK14, IL16, HAS1, KIR2DS2, PRTN3, SLC44A2, IL15, LDLR, KIR2DS4, TERT, HFE, CSF2, PIK3CG, TXN, ICAM1,
MITF, SOX11, IGF1R, ABO, BTBD9, TRPC5, IL18, CXCR4, SIGLEC7, ABCB1, GSR, RGR, TPMT, TEK, MIP, KCND3, ABCB6, RELA, SLC14A1, LRP6, PROCR, RHOA, RHD, CXCL10, MIR150,
LGALS3, SEMA3B, PRNP, IL9, CD3G, CD5L, LEP, BCL2, SLC45A3, FCGR3B, CKAP2, ITGB1, COL18A1, CD1A, MX1, TNFSF11, CD4, PRKN, NOD2, AMH, ELN, MBL2, ABCG2, SCP2, AGTR1,
CXCL9, PPARG, HLA-DRB1, HLA-G, TRG, ACKR1, SIGLEC5, PRM2, GABRB3, FOXP3, NOS3, AKT1, G6PD, KIR3DL1, HIF1A, MIR29A, CLU, XYLT1, GSTT1, TNNT2, CHRM2, CST3, FCGR1A, BCL2L12, TEX101,
POSTN, MTR, CYP3A4, EDN1, PARP1, TLR3, IRF5, CCR5, EGFR, CAV1, B3GAT1, AURKA, IL12A, GATA3, ICAM4
